Organism: Bos taurus
Source: Gene Ontology annotations
Aspect: biological process
Evidence codes: IEA electronic annotation

Genes annotated directly (3):
- AGER (advanced glycosylation end-product specific receptor): involved in, IEA
- MLXIPL (MLX interacting protein like): involved in, IEA
- USF1 (upstream transcription factor 1): involved in, IEA

GO term: glucose mediated signaling pathway
The process in which a change in the level of mono- and disaccharide glucose trigger the expression of genes controlling metabolic and developmental processes.
Identifier: GO:0010255
Synonyms: glucose mediated signalling
Parent terms: is a hexose mediated signaling; part of cellular response to glucose stimulus
